GO0001953 negative regulation of cell matrix adhesion
Homo sapiens, miEAA, miRWalk GO mature

microRNAs (46):
- hsa-let-7a-5p
- hsa-let-7b-5p
- hsa-let-7d-5p
- hsa-let-7e-5p
- hsa-let-7g-5p
- hsa-miR-1-3p
- hsa-miR-10a-5p
- hsa-miR-10b-5p
- hsa-miR-1229-3p
- hsa-miR-124-3p
- hsa-miR-125b-5p
- hsa-miR-127-3p
- hsa-miR-132-3p
- hsa-miR-145-5p
- hsa-miR-155-5p
- hsa-miR-16-5p
- hsa-miR-17-5p
- hsa-miR-18a-5p
- hsa-miR-192-5p
- hsa-miR-193b-3p
- hsa-miR-196a-5p
- hsa-miR-19a-3p
- hsa-miR-20a-3p
- hsa-miR-20a-5p
- hsa-miR-21-5p
- hsa-miR-214-3p
- hsa-miR-215-5p
- hsa-miR-24-3p
- hsa-miR-26a-5p
- hsa-miR-296-3p
- hsa-miR-30a-3p
- hsa-miR-30a-5p
- hsa-miR-30b-5p
- hsa-miR-30c-5p
- hsa-miR-31-5p
- hsa-miR-320a-3p
- hsa-miR-335-5p
- hsa-miR-339-5p
- hsa-miR-34a-5p
- hsa-miR-370-3p
- hsa-miR-423-5p
- hsa-miR-455-3p
- hsa-miR-615-3p
- hsa-miR-9-5p
- hsa-miR-92a-3p
- hsa-miR-98-5p
